positive regulation of DNA-templated transcription initiation
Canis lupus familiaris, Gene Ontology annotations

Any process that activates or increases the frequency, rate or extent of DNA-templated transcription initiation.

Identifier: GO:2000144
Synonyms: positive regulation of DNA-dependent transcription, initiation; positive regulation of DNA-templated transcription, initiation; positive regulation of initiation of DNA-dependent transcription; positive regulation of transcription initiation, DNA-dependent
Parent terms: is a positive regulation of DNA-templated transcription; is a regulation of DNA-templated transcription initiation
Regulates: positively regulates DNA-templated transcription initiation
Child terms with annotated genes: positive regulation of transcription initiation by RNA polymerase II (28)
Aspect: biological process
Evidence codes: IEA electronic annotation

Genes annotated directly: involved in, IEA (7):
- BCLAF1 (BCL2 associated transcription factor 1)
- RPS3 (ribosomal protein S3)
- SETX (senataxin)
- FOSL1 (FOS like 1, AP-1 transcription factor subunit)
- MITF (melanocyte inducing transcription factor)
- JUN (Jun proto-oncogene, AP-1 transcription factor subunit)
- TWIST1 (twist family bHLH transcription factor 1)

Further genes annotated to more specific terms (28):
LOC119877792 NFKBIA HNF1A TAF5 TBP MED24 GTF2A1 SRF MED1 TAF8 MED18 TAF6 TAF3 MED16 TAF11 ZNHIT1 KAT8 TAF4B TAF10 SUB1 DHX36 TAF4 TAF7 MED14 PAXIP1
MED30 LOC610407 MED17
